Organism: Rattus norvegicus
Source: miEAA, miRWalk GO mature

microRNAs (1):
rno-miR-132-3p

microRNA set: GO0051597 response to methylmercury
